Gene list: usp6
Organism: Homo sapiens
Source: Harmonizome dataset GeneRIF Biological Term Annotations
Set type: biological term
Association: gene-biological term associations from literature-supported statements describing functions of genes
Measurement: association by literature curation
ubiquitin specific peptidase 6.  (NCBI Entrez Gene Database, 9098)

Genes (7):
- USP2 (ubiquitin specific peptidase 2)
- TBC1D3C (TBC1 domain family member 3C)
- MYH9 (myosin heavy chain 9)
- ARF6 (ARF GTPase 6)
- USP6 (ubiquitin specific peptidase 6)
- ACAP1 (ArfGAP with coiled-coil, ankyrin repeat and PH domains 1)
- CDH11 (cadherin 11)
